Organism: Homo sapiens
Source: Enrichr library GO Biological Process 2026
Set type: genes annotated to a Gene Ontology biological process
Resource: http://www.geneontology.org/

Genes (32):
- APP (amyloid beta precursor protein)
- CALCR (calcitonin receptor)
- CCL3 (C-C motif chemokine ligand 3)
- CCL4 (C-C motif chemokine ligand 4)
- CDH13 (cadherin 13)
- CLEC7A (C-type lectin domain containing 7A)
- EDN1 (endothelin 1)
- EDN2 (endothelin 2)
- GPR62 (G protein-coupled receptor 62)
- GRM5 (glutamate metabotropic receptor 5)
- HAP1 (huntingtin associated protein 1)
- HTT (huntingtin)
- IAPP (islet amyloid polypeptide)
- LACRT (lacritin)
- NEUROD2 (neuronal differentiation 2)
- NMUR1 (neuromedin U receptor 1)
- NMUR2 (neuromedin U receptor 2)
- P2RX2 (purinergic receptor P2X 2)
- P2RX3 (purinergic receptor P2X 3)
- P2RX4 (purinergic receptor P2X 4)
- P2RX5 (purinergic receptor P2X 5)
- PCP4 (Purkinje cell protein 4)
- PDGFRA (platelet derived growth factor receptor alpha)
- PDGFRB (platelet derived growth factor receptor beta)
- PLCG2 (phospholipase C gamma 2)
- PRKACA (protein kinase cAMP-activated catalytic subunit alpha)
- PRNP (prion protein (Kanno blood group))
- PTPRC (protein tyrosine phosphatase receptor type C)
- PTPRJ (protein tyrosine phosphatase receptor type J)
- RAMP3 (receptor activity modifying protein 3)
- TRAT1 (T cell receptor associated transmembrane adaptor 1)
- TREM2 (triggering receptor expressed on myeloid cells 2)

Gene list: Positive Regulation of Calcium-Mediated Signaling (GO:0050850)
